Compound: IDAZOXAN
Species: Homo sapiens
Database: DGIdb

Targets (9):
- ADRA2A (adrenoceptor alpha 2A): inhibitor; ChEMBL, GuideToPharmacology
- ADRA2B (adrenoceptor alpha 2B): inhibitor; ChEMBL, GuideToPharmacology
- ADRA2C (adrenoceptor alpha 2C): inhibitor; ChEMBL, GuideToPharmacology
- AR (androgen receptor): DTC
- ATAD5 (ATPase family AAA domain containing 5): DTC
- GMNN (geminin DNA replication inhibitor): DTC
- MTOR (mechanistic target of rapamycin kinase): DTC
- NFE2L2 (NFE2 like bZIP transcription factor 2): DTC
- PPARD (peroxisome proliferator activated receptor delta): DTC
